Organism: Homo sapiens
Source: DoRothEA, low-confidence levels D and E
Confidence scale: A (highest, curated) to E (lowest, predicted from motifs or co-expression)

Confidence E, positive mode of regulation (371):
FAM111B, DOCK10, STK10, GM2A, KLHL14, CTXN3, CNOT1, OR2H1, TRPV3, DEFB132, SMR3A, ARHGAP22, CYFIP2, KL, ALG3, PRMT8, RIN2, MON2, BET1, SMR3B, USP11, RDH13, OSCP1, DYTN, USP40,
PC, KIF21A, AIMP1, FER, RGMB, DDX3Y, GALNT14, UTY, TMEM86A, DLG2, ARL16, MLLT6, CHRM5, P2RX6, SPAST, ZNF853, BLID, ZBTB14, OAZ3, FAM13A, MAP3K8, TRIM64B, KCNT2, TEKT3, PEPD,
TIPRL, PSMB6, SPDYA, HEG1, BLOC1S5, SMG6, MEST, POU2F1, SHROOM3, OPRM1, TRIM64, GALNT16, NFIA, HDAC9, RAB3GAP1, MPPED2, MID2, TBC1D4, CCT8, RHO, CFAP65, UGT2A3, CA14, GRAP2, LANCL2,
TMCO5A, MIGA2, SCN4B, PRPS1L1, H3C13, KRT2, KIAA0408, SLC35F4, QTRT2, FYN, SYNE1, CACNB2, TEX101, CXCL11, PREX2, SLC35A1, HSPA9, SCN1A, RECK, METTL13, PRR27, COL10A1, SCIMP, KCNJ13, NID2,
TXNRD1, SLC7A13, MSANTD4, LIMK2, GAL3ST1, ZSCAN26, GASK1A, THTPA, XPO5, EYA2, HTN1, CPQ, CENPI, OVOL1, GPAM, TM9SF1, GAPDHS, GSTK1, RAB27A, FOXRED2, CPED1, FRMPD3, GOLM1, WIPF2, ZNF559,
CEMP1, OSTF1, GDA, ZFHX3, MYOM3, CNGB3, CEP350, FBXO25, SYK, WDR27, MYB, YIF1B, GRAMD2B, GREB1, HEPH, SMTNL2, C9orf50, PDGFC, KIF5B, HEY2, THSD7B, MORC4, FTO, STAMBP, PKM,
LRRC17, CHRNA2, CYP4X1, RCAN1, YME1L1, NSUN4, ELP1, MIDEAS, PRELID3A, NKAIN1, RPL21, NCAPD2, PTPN12, STON2, DNTTIP2, GPBP1, TOMM70, OR7A17, ZFP64, NMRK1, OR1D2, CYBC1, SEC14L1, MRPS15, TBC1D10A,
KRT80, MUC15, SZT2, PPP4R1, ZNF705A, CDH18, PTDSS1, CYB5A, MRPL51, ASB12, PRPF6, LDAH, TCF4, SAMD10, TRIM51, OGDH, PLEKHA5, OR2B6, TIGD2, GPR137, STARD13, KCTD6, FAM177B, PARP11, KLHL20,
DPP10, GRWD1, SH3TC2, SLC7A9, KRTAP1-3, SLC17A1, PRSS3, TRAPPC6B, ERMAP, NCK2, PSME3, AKR1B1, MUTYH, NAPG, CCDC14, TMEM131L, ZNF302, CLCN5, DDR1, KANK1, TMEM126A, ATP6V0A4, UNC13B, VWA3A, IVD,
ASCC1, NOAZFP, DDHD1, OR2W1, PALB2, NPAS2, VPS54, LRRC23, SRP54, GIP, FAM174C, DAND5, TLCD4, CHD2, TRIQK, HIGD1C, OR10X1, TMEM69, EIF3H, OR5B12, MGAT4C, SLC46A3, GRK6, OR51A4, ZNHIT3,
LIX1, MGA, MAP7, ADH4, ZNF177, IL19, MGST1, SALL4, CFAP91, GNG8, TMPRSS11B, EXOC4, TTLL12, SIAH3, SAMD7, NBEA, ZNF652, MTDH, MYOCD, ANXA10, SLC22A1, CIZ1, FAM47A, AGAP4, OR5M9,
BCAS3, MED8, HAND2, ERC2, SEC23IP, PHTF1, WFDC10B, ABHD16B, BRINP2, IQSEC1, USP9Y, NPAS4, MS4A14, GJD4, SLC24A5, NCCRP1, FAM47B, SEC16B, REX1BD, NTRK2, ADAM17, C11orf58, ZNF705EP, PCYT1B, NKAIN4,
CHRD, ZNF382, VEZT, SH3GLB2, PLAGL1, ZNF142, CSNK1G3, KRTAP22-1, MED12L, GALNT7, SYT16, DEXI, MEOX1, ADIPOQ, DHX33, PSAT1, ITFG2, HTN3, LINC03040, ACAD10, ZG16, ALDH1A3, ATP9B, VPS53, GAS7,
DNTT, TAAR2, ANAPC15, BMP2K, ZNF311, RAET1E, AIFM2, CHD3, TLE4, MITF, RANBP9, EDARADD, ADARB2, POFUT3, MLKL, HECTD4, RNF149, RAB4B, NFXL1, MED23, BTBD3, ZMPSTE24, FKBP2, EGLN1, TMEM45B,
TOE1, VWC2, SEL1L, SLC25A25, NAIF1, PDE4C, ZNF705G, PIK3C2A, MYO3B, PKHD1, PIAS4, CDHR1, CFAP47, RABGAP1L, SEC62, NRIP2, APIP, HGS, USP4, THSD7A, ZFP1

Transcription factor: HESX1 (HESX homeobox 1)
